GO term: triokinase activity
Species: Canis lupus familiaris
Database: Gene Ontology annotations
Description: Catalysis of the reaction: D-glyceraldehyde + ATP = D-glyceraldehyde 3-phosphate + ADP + 2 H+.
Identifier: GO:0050354
Parent terms: is a kinase activity; is a phosphotransferase activity, alcohol group as acceptor
Aspect: molecular function
Evidence codes: IEA electronic annotation

Genes annotated directly (1):
- TKFC (triokinase and FMN cyclase): enables, IEA
